Organism: Homo sapiens
Source: Enrichr library PFOCR Pathways 2023
Set type: genes read from a pathway figure of a published paper
Resource: https://pfocr.wikipathways.org/

Genes (10):
TNFRSF10B, RB1, CASP8, TP53, TNFRSF1A, NFKBIA, TNFRSF10A, TNFRSF6B, RELA, CASP7

Gene list: PMC4781997 F3
Study: PMC4781997
